# ACSS2

Organism: Homo sapiens
Source: Harmonizome dataset Pathway Commons Protein-Protein Interactions
Set type: interacting protein
Association: protein-protein associations from low-throughput or high-throughput protein-protein interaction data
Measurement: association by data aggregation

acyl-CoA synthetase short-chain family member 2. This gene encodes a cytosolic enzyme that catalyzes the activation of acetate for use in lipid synthesis and energy generation. The protein acts as a monomer and produces acetyl-CoA from acetate in a reaction that requires ATP. Expression of this gene is regulated by sterol regulatory element-binding proteins, transcription factors that activate genes required for the synthesis of cholesterol and unsaturated fatty acids. Alternative splicing results in multiple transcript variants. [provided by RefSeq, Jul 2009] (NCBI Entrez Gene Database, 55902)

Genes (236):
ACACA, ACSL4, ACTA2, ACTB, ACTG1, ACTN1, AGR2, AIMP1, ALYREF, ANPEP, ANXA11, ANXA2, ANXA7, AP1B1, AP3S1, ARCN1, ARF1, ARFGEF2, ARHGAP1, ARHGDIB, ARRB1, ASAH1, ATP6V1B2, ATP6V1H, BABAM2,
BAG6, BPNT1, BZW1, BZW2, C11orf58, CAND1, CAPG, CAPZA1, CAPZA2, CAPZB, CASP3, CBS, CCDC22, CD9, CES2, CFL1, CLTA, CLTC, CLTCL1, COASY, COG1, COG4, COG6, COPA, COPB1,
COPB2, COPG1, COPG2, COPS2, COPS3, COPS4, COPS5, COPS6, COPS7A, COPS7B, COPS8, COPZ1, CSE1L, CUL2, CUL3, CUL4A, CYFIP1, DCTN2, DNAAF5, DNM2, DRG1, DSTN, DTYMK, DYNC1H1, ECPAS,
EFHD2, EHD1, ELMO1, ENO1, EPB41L2, ESYT1, EXOC4, EZR, FANCD2, FANCI, FASN, FIG4, FLNA, FLNB, FLNC, FNTB, FUBP1, G6PD, GAPDH, GDI1, GLMN, GNE, GPA33, GPN1, HMGB1,
HUWE1, ILF3, IPO4, IPO5, IQGAP1, IQGAP2, IQGAP3, KIF5B, KLC4, KNTC1, KPNB1, LAP3, LASP1, LDHA, LGALS4, LTN1, MAP7, MAPK3, MAPK8, MAX, MINPP1, MROH1, MSN, MVB12A, MX1,
MYC, MYH11, MYH14, MYH9, MYL12B, MYL6, MYL6B, MYO1B, MYO1C, MYO1E, MYO1F, MYO6, NADSYN1, NAP1L1, NCKAP1, NEDD4, NPM1, NTPCR, OLA1, OSBP, OXSR1, PAICS, PCBP1, PCNA, PDCD6,
PDIA3, PDXK, PFKFB2, PFKL, PFKM, PFKP, PHGDH, PIP4K2C, PKM, PLA2G4A, PLCD3, PLEK2, PLIN3, PLS1, PPIA, PPIB, PPP2R1A, PRDX1, PRKCA, PRKDC, PRPS2, PTER, PYGB, RAB10, RAB11A,
RAB11B, RAB5B, RAB5C, RAB7A, RAC1, RAC2, RACK1, RAN, RCC2, RSU1, SCP2, SEC23A, SEPTIN2, SEPTIN7, SEPTIN9, SERBP1, SERPINB1, SERPINB6, SET, SGTA, SIRT1, SMG1, SNX2, SPTAN1, SPTBN1,
SRP14, SRP68, SRP72, ST13P4, STARD10, STAT1, STAT3, STRN3, SUPT16H, TAGLN2, TALDO1, TKFC, TLN1, TMPO, TNPO1, TP53I3, TPM3, TPT1, TRIM28, TTC39B, UBA1, UBC, UBE2O, UBQLN1, UBXN1,
UNC45A, UPF1, VAC14, VPS35, VSNL1, WDR11, XPO1, XPO5, XPO7, XPOT, ZW10

Link: http://www.ncbi.nlm.nih.gov/gene/55902
